Organism: Homo sapiens
Source: GenCC gene-disease validity submissions

Genes (1):
- EPHA10 (EPH receptor A10): limited (autosomal dominant, PanelApp Australia) PMID:36048850

Disease: postlingual non-syndromic genetic hearing loss
Identifier: MONDO:0016298
